Organism: Homo sapiens
Source: Enrichr
Each entry lists genes read from a pathway figure of a published paper.

PMC3892099 F8: DDIT3, TNFRSF10B, PMAIP1, EIF2A, ATF4
PMC3145576 F5: F7, IL1B, IL4, CCL22, VWF, TNF
PMC3145765 F9: TF, MAP4, CASP7, TRF, BAX, CASP3
PMC3146004 F4: PCNA, MAL, IFNG, RHOH, CDK2, NODAL, SKP2
PMC2594010 F2: GSK3B, APC, CDH1, MYC, WNT1
PMC3146245 F2: TDRD1, MOV10L1, MAEL, TDRD9, TDRD7, TDRD6, WDR77
PMC3147278 F3: IL6, IL1R1, IL1R2, TRAF6, TLR4, JAK2
PMC3147552 F8: MYD88, STAT1, STAT2, IRF3, IRF9, TYK2, JAK1, TLR4
PMC3149098 F6: AR, BTC, MCAM, PIR, MAFK
PMC3149315 F1: GAL, B3GNT5, ST3GAL5, B3GALT4, B4GALNT4, A4GALT, B4GALT6
PMC4085491 F1: MAVS, ELF4, TBK1, IRF3, IRF7
PMC3151419 F7: SESN1, RHEB, SESN2, TSC2, TSC1
PMC3151466 F2: E2F1, E2F2, E2F3, E2F4, E2F5, E2F6, E2F7, E2F8
PMC4373479 F1: MYD88, TRAF6, IRF3, TIRAP, TRAF3, IRAK4, TLR4
PMC3152870 F4: STAT1, IFNGR1, STAT2, IFNGR2, STAT3, IFNG, IRF9
PMC3153009 F3: NAMPT, MMP2, TIMP1, TIMP2, FGF2
PMC3153113 F7: ELF2, RHEB, RPS6, TSC2, TSC1, EEF2, MTOR
PMC3153165 F1: CXCR4, XIAP, TNF, MMP9, VCAM1, ICAM1
PMC3154047 F1: RHEB, MLST8, TSC2, TSC1, MTOR
PMC3154417 F2: RHEB, PTEN, TSC2, TSC1, MTOR
PMC3154715 F3: MMP2, TIMP2, MMP9, RXFP1, PGF
PMC3155176 F4: TMEFF2, ENTPD1, RASSF4, DUSP2, BRAF, DAAM1, SELE
PMC3155287 F1: RHEB, MLST8, PTEN, TSC2, TSC1, MTOR, RAF1
PMC3156642 F1: TGFB1, SMAD3, SMAD2, SMAD4, SMAD7
PMC3157194 F4: MRAS, NTF3, FOS, KRAS, EGFR, NLK
PMC7263617 F4: MYD88, TRAF6, IRF3, TIRAP, HMGB1, IRAK4, TLR4
PMC3157425 F4: RACGAP1, LGALS3BP, FOXM1, BUB1, CDKN3
PMC3157841 F1: IST1, AKT1, AKT2, PDK1, SGK1
PMC3159098 F2: TSEN34, SARS1, TSEN15, RARS2, PSTK, SEPSECS, TSEN2, TSEN54
PMC3270883 F1: OCLN, CD81, APOE, SCARB1, LDLR, CLDN1
PMC3159106 F3: TLR2, MYD88, TRAF6, TAB3, TAB2, MTOR, TLR4
PMC7348939 F2: SMAD3, WNT3A, CDK4, MAK, CDK2
PMC3159954 F3: ISG15, UBR2, TRIM22, RBX1, RIGI
PMC3160745 F1: GSK3B, IRS1, BAD, PTEN, PDK1, MTOR, MDM2
PMC3160828 F1: EOMES, CD4, STAT1, STAT4, GATA3, IL12RB2, IL12RB1, RUNX3
PMC3161051 F7: NIN, APC, CAT, LRP6, LRP5
PMC3161420 F1: DIABLO, BAD, FAS, BAX, BMF, BID
PMC3161675 F3: TBX2, CDK4, MYC, JUNB, TBX3, MDM2
PMC3163125 F1: C4B, C5, C6, C7, C9, TCN1, C4A, C3
PMC3163259 F1: GSK3B, PRICKLE1, DKK1, DKK2, NLK, DKK3, DKK4

Collection: PFOCR Pathways 2023
